MG(0:0/16:1(9Z)/0:0)
Homo sapiens, Harmonizome dataset HMDB Metabolites of Enzymes

Link: http://www.hmdb.ca/metabolites/HMDB11534
Set type: metabolite
Association: protein-metabolite associations by manual literature curation
Measurement: association by literature curation

Genes (8):
- ENPP6 (ectonucleotide pyrophosphatase/phosphodiesterase 6)
- MGLL (monoglyceride lipase)
- LIPE (lipase E, hormone sensitive type)
- AGK (acylglycerol kinase)
- MOGAT3 (monoacylglycerol O-acyltransferase 3)
- MOGAT2 (monoacylglycerol O-acyltransferase 2)
- ACP6 (acid phosphatase 6, lysophosphatidic)
- MOGAT1 (monoacylglycerol O-acyltransferase 1)
